positive regulation of oxidative phosphorylation
Danio rerio, Gene Ontology annotations

Any process that activates or increases the frequency, rate or extent of oxidative phosphorylation.

Identifier: GO:1903862
Synonyms: positive regulation of respiratory-chain phosphorylation; up regulation of oxidative phosphorylation; up regulation of respiratory-chain phosphorylation; up-regulation of oxidative phosphorylation; up-regulation of respiratory-chain phosphorylation; upregulation of oxidative phosphorylation
Parent terms: is a regulation of oxidative phosphorylation; is a positive regulation of cellular respiration
Regulates: positively regulates oxidative phosphorylation
Aspect: biological process
Evidence codes: IMP mutant phenotype

Genes annotated directly (1):
- smn1 (survival of motor neuron 1, telomeric): acts upstream of or within, IMP PMID:28426667
